Kinase: JAK2 (Janus kinase 2)
Species: Homo sapiens
Database: KEA3, mentha library
Content: binding partners from mentha

Interacting proteins (99):
- AGTR1 (angiotensin II receptor type 1)
- ALK (ALK receptor tyrosine kinase)
- ASB2 (ankyrin repeat and SOCS box containing 2)
- ASS1 (argininosuccinate synthase 1)
- BRCA1 (BRCA1 DNA repair associated)
- CCR5 (C-C motif chemokine receptor 5)
- CDKN1B (cyclin dependent kinase inhibitor 1B)
- CSF2RB (colony stimulating factor 2 receptor subunit beta)
- CTLA4 (cytotoxic T-lymphocyte associated protein 4)
- CXCR4 (C-X-C motif chemokine receptor 4)
- DNAJA3 (DnaJ heat shock protein family (Hsp40) member A3)
- DTX3L (deltex E3 ubiquitin ligase 3L)
- EGFR (epidermal growth factor receptor)
- ELP2 (elongator acetyltransferase complex subunit 2)
- EMD (emerin)
- EPOR (erythropoietin receptor)
- ERBB2 (erb-b2 receptor tyrosine kinase 2)
- ERBB3 (erb-b2 receptor tyrosine kinase 3)
- EZH2 (enhancer of zeste 2 polycomb repressive complex 2 subunit)
- FGFR1 (fibroblast growth factor receptor 1)
- FYN (FYN proto-oncogene, Src family tyrosine kinase)
- G3BP1 (G3BP stress granule assembly factor 1)
- GHR (growth hormone receptor)
- GRB10 (growth factor receptor bound protein 10)
- GRB2 (growth factor receptor bound protein 2)
- GTF2I (general transcription factor IIi)
- H3-4 (H3.4 histone, cluster member)
- H3C13 (H3 clustered histone 13)
- HES1 (hes family bHLH transcription factor 1)
- HES5 (hes family bHLH transcription factor 5)
- HSP90AA1 (heat shock protein 90 alpha family class A member 1)
- HSP90AB1 (heat shock protein 90 alpha family class B member 1)
- HSPA8 (heat shock protein family A (Hsp70) member 8)
- HTR2A (5-hydroxytryptamine receptor 2A)
- IFNGR1 (interferon gamma receptor 1)
- IFNGR2 (interferon gamma receptor 2)
- IKBKG (inhibitor of nuclear factor kappa B kinase regulatory subunit gamma)
- IL12RB2 (interleukin 12 receptor subunit beta 2)
- IL2RB (interleukin 2 receptor subunit beta)
- IL2RG (interleukin 2 receptor subunit gamma)
- IL4R (interleukin 4 receptor)
- IL5RA (interleukin 5 receptor subunit alpha)
- IL6ST (interleukin 6 cytokine family signal transducer)
- INSR (insulin receptor)
- IRS1 (insulin receptor substrate 1)
- JAK1 (Janus kinase 1)
- JAK2 (Janus kinase 2)
- JAK3 (Janus kinase 3)
- KIT (KIT proto-oncogene, receptor tyrosine kinase)
- KPNB1 (karyopherin subunit beta 1)
- LEPR (leptin receptor)
- LYN (LYN proto-oncogene, Src family tyrosine kinase)
- MAP3K5 (mitogen-activated protein kinase kinase kinase 5)
- MPL (MPL proto-oncogene, thrombopoietin receptor)
- NAP1L1 (nucleosome assembly protein 1 like 1)
- NCK1 (NCK adaptor protein 1)
- PIK3R1 (phosphoinositide-3-kinase regulatory subunit 1)
- PKM (pyruvate kinase M1/2)
- PLCG1 (phospholipase C gamma 1)
- PPIA (peptidylprolyl isomerase A)
- PPP1CC (protein phosphatase 1 catalytic subunit gamma)
- PPP2R1B (protein phosphatase 2 scaffold subunit Abeta)
- PRLR (prolactin receptor)
- PRMT5 (protein arginine methyltransferase 5)
- PTAFR (platelet activating factor receptor)
- PTK2 (protein tyrosine kinase 2)
- PTK2B (protein tyrosine kinase 2 beta)
- PTPN1 (protein tyrosine phosphatase non-receptor type 1)
- PTPN11 (protein tyrosine phosphatase non-receptor type 11)
- PTPN12 (protein tyrosine phosphatase non-receptor type 12)
- PTPN6 (protein tyrosine phosphatase non-receptor type 6)
- PTPRJ (protein tyrosine phosphatase receptor type J)
- RAF1 (Raf-1 proto-oncogene, serine/threonine kinase)
- RBMX (RNA binding motif protein X-linked)
- RCN1 (reticulocalbin 1)
- SH2B1 (SH2B adaptor protein 1)
- SH2B2 (SH2B adaptor protein 2)
- SHC1 (SHC adaptor protein 1)
- SIRPA (signal regulatory protein alpha)
- SKP2 (S-phase kinase associated protein 2)
- SLC2A1 (solute carrier family 2 member 1)
- SOCS1 (suppressor of cytokine signaling 1)
- SOCS3 (suppressor of cytokine signaling 3)
- SRC (SRC proto-oncogene, non-receptor tyrosine kinase)
- STAM (signal transducing adaptor molecule)
- STAM2 (signal transducing adaptor molecule 2)
- STAT1 (signal transducer and activator of transcription 1)
- STAT3 (signal transducer and activator of transcription 3)
- STAT5A (signal transducer and activator of transcription 5A)
- STAT5B (signal transducer and activator of transcription 5B)
- TEC (tec protein tyrosine kinase)
- TNFRSF1A (TNF receptor superfamily member 1A)
- TRAF6 (TNF receptor associated factor 6)
- TSHR (thyroid stimulating hormone receptor)
- TUB (TUB bipartite transcription factor)
- TYK2 (tyrosine kinase 2)
- UBP1 (upstream binding protein 1)
- VAV1 (vav guanine nucleotide exchange factor 1)
- VHL (von Hippel-Lindau tumor suppressor)
